GO term: neuron projection cytoplasm
Species: Homo sapiens
Database: Gene Ontology annotations
Description: All of the contents of a plasma membrane bounded neuron projection, excluding the plasma membrane surrounding the projection.
Identifier: GO:0120111
Parent terms: is a cytoplasm; part of neuron projection
Child terms with annotated genes: dendrite cytoplasm (28); neuronal ribonucleoprotein granule (6); axon cytoplasm (61)
Aspect: cellular component
Evidence codes: IEA electronic annotation

Genes annotated directly (1):
- CHRNA2 (cholinergic receptor nicotinic alpha 2 subunit): located in, IEA

Further genes annotated to more specific terms (87):
- ABHD12 (abhydrolase domain containing 12, lysophospholipase)
- ABHD13 (abhydrolase domain containing 13)
- ACTR10 (actin related protein 10)
- AP3B1 (adaptor related protein complex 3 subunit beta 1)
- AP3B2 (adaptor related protein complex 3 subunit beta 2)
- AP3D1 (adaptor related protein complex 3 subunit delta 1)
- AP3M1 (adaptor related protein complex 3 subunit mu 1)
- AP3M2 (adaptor related protein complex 3 subunit mu 2)
- AP3S1 (adaptor related protein complex 3 subunit sigma 1)
- AP3S2 (adaptor related protein complex 3 subunit sigma 2)
- ARC (activity regulated cytoskeleton associated protein)
- ARL8A (ARF like GTPase 8A)
- ARL8B (ARF like GTPase 8B)
- ARMC10 (armadillo repeat containing 10)
- ARMCX1 (armadillo repeat containing X-linked 1)
- ARMCX2 (armadillo repeat containing X-linked 2)
- ARMCX3 (armadillo repeat containing X-linked 3)
- ARMCX6 (armadillo repeat containing X-linked 6)
- BAIAP2 (BAR/IMD domain containing adaptor protein 2)
- BLOC1S1 (biogenesis of lysosomal organelles complex 1 subunit 1)
- BLOC1S2 (biogenesis of lysosomal organelles complex 1 subunit 2)
- BLOC1S3 (biogenesis of lysosomal organelles complex 1 subunit 3)
- BLOC1S4 (biogenesis of lysosomal organelles complex 1 subunit 4)
- BLOC1S5 (biogenesis of lysosomal organelles complex 1 subunit 5)
- BLOC1S6 (biogenesis of lysosomal organelles complex 1 subunit 6)
- CDKL5 (cyclin dependent kinase like 5)
- DLG2 (discs large MAGUK scaffold protein 2)
- DLG4 (discs large MAGUK scaffold protein 4)
- DST (dystonin)
- DTNBP1 (dystrobrevin binding protein 1)
- DYNC1H1 (dynein cytoplasmic 1 heavy chain 1)
- DYNLL1 (dynein light chain LC8-type 1)
- EIF4EBP2 (eukaryotic translation initiation factor 4E binding protein 2)
- FLOT2 (flotillin 2)
- FMR1 (fragile X messenger ribonucleoprotein 1)
- GRIK2 (glutamate ionotropic receptor kainate type subunit 2)
- GRIK3 (glutamate ionotropic receptor kainate type subunit 3)
- HAP1 (huntingtin associated protein 1)
- HDAC6 (histone deacetylase 6)
- HIF1A (hypoxia inducible factor 1 subunit alpha)
- HIP1R (huntingtin interacting protein 1 related)
- HNRNPAB (heterogeneous nuclear ribonucleoprotein A/B)
- HPCA (hippocalcin)
- HSBP1 (heat shock factor binding protein 1)
- HSPB1 (heat shock protein family B (small) member 1)
- KIF17 (kinesin family member 17)
- KIF1A (kinesin family member 1A)
- KIF1B (kinesin family member 1B)
- KIF1C (kinesin family member 1C)
- KIF21A (kinesin family member 21A)
- KIF3A (kinesin family member 3A)
- KIF3B (kinesin family member 3B)
- KIF4A (kinesin family member 4A)
- KIF5A (kinesin family member 5A)
- KIF5B (kinesin family member 5B)
- KIF5C (kinesin family member 5C)
- KIFAP3 (kinesin associated protein 3)
- KIFC2 (kinesin family member C2)
- LRRK2 (leucine rich repeat kinase 2)
- MAP1A (microtubule associated protein 1A)
- MAP2 (microtubule associated protein 2)
- MAP2K1 (mitogen-activated protein kinase kinase 1)
- MAPK8IP3 (mitogen-activated protein kinase 8 interacting protein 3)
- MAPT (microtubule associated protein tau)
- MGARP (mitochondria localized glutamic acid rich protein)
- NEFH (neurofilament heavy chain)
- NEFL (neurofilament light chain)
- NETO1 (neuropilin and tolloid like 1)
- OPA1 (OPA1 mitochondrial dynamin like GTPase)
- PAFAH1B1 (platelet activating factor acetylhydrolase 1b regulatory subunit 1)
- PQBP1 (polyglutamine binding protein 1)
- RAB17 (RAB17, member RAS oncogene family)
- RAB21 (RAB21, member RAS oncogene family)
- RAB27B (RAB27B, member RAS oncogene family)
- SNAPIN (SNAP associated protein)
- SOD1 (superoxide dismutase 1)
- SPAST (spastin)
- STAU1 (staufen double-stranded RNA binding protein 1)
- STAU2 (staufen double-stranded RNA binding protein 2)
- SYBU (syntabulin)
- TMEM108 (transmembrane protein 108)
- TRAK1 (trafficking kinesin protein 1)
- TRAK2 (trafficking kinesin protein 2)
- TRIM46 (tripartite motif containing 46)
- UHMK1 (U2AF homology motif kinase 1)
- WASF1 (WASP family member 1)
- ZC3H14 (zinc finger CCCH-type containing 14)
